Regulator: LDB2 (LIM domain binding 2)
Species: Homo sapiens
Database: RegNetwork

Targets (3):
LHX9 LMO4 RLIM
